# leukopenia

Organism: Homo sapiens
Source: Rat Genome Database disease ontology annotations
Evidence codes: EXP inferred from experiment; IAGP association of genotype and phenotype; IDA direct assay; IEP expression pattern; IMP mutant phenotype; ISO sequence orthology; ISS sequence or structural similarity

A leukocyte disorder that is characterized by a decrease in the number of white blood cells (leukocytes) found in the blood, which places individuals at increased risk of infection.

Genes annotated directly (15):
- IL3 (interleukin 3): EXP from CTD PMID:8202718
- IL2 (interleukin 2): EXP from CTD PMID:7678812
- TPMT (thiopurine S-methyltransferase): EXP from CTD PMID:18662289; IAGP PMID:16044099; IAGP PMID:20308917; 1 more
- PLAT (plasminogen activator, tissue type): IEP PMID:7646991
- GSTM1 (glutathione S-transferase mu 1): susceptibility, IAGP PMID:19555437
- NUDT15 (nudix hydrolase 15): ISS from MouseDO
- MTHFR (methylenetetrahydrofolate reductase): EXP from CTD PMID:19648163
- THOC5 (THO complex subunit 5): ISO PMID:20051105
- CXCR4 (C-X-C motif chemokine receptor 4): treatment, IMP PMID:21890643
- ASPG (asparaginase): EXP from CTD PMID:2187653
- NAT2 (N-acetyltransferase 2): EXP from CTD PMID:12795783
- SASH3 (SAM and SH3 domain containing 3): IAGP from ClinVar PMID:25741868
- GSTT1 (glutathione S-transferase theta 1): susceptibility, IAGP PMID:19555437
- IFNA2 (interferon alpha 2): EXP from CTD PMID:10520005
- CSF3 (colony stimulating factor 3): EXP from CTD PMID:16076697

Shown not to apply (1):
- TPMT : no association, IAGP PMID:20308917

Further genes annotated to more specific terms (116):
AARS2, ABCB1, ABCC2, ACE, ADA, AK2, AP3B1, ARV1, ATG5, ATG7, C5, C5AR1, CBL, CCL2, CCL28, CD28, CIC, CLPB, CPT2, CRP, CSF1R, CSF2, CSF3R, CXCR2, CYP2C8,
CYP3A5, DBR1, DIAPH1, DKC1, DOCK8, DPYD, EDNRB, ELANE, ERCC1, ERCC2, ERCC6, F10, FCGR2A, FCGR2B, FCGR3A, FCHO1, FOXN1, FOXP3, G6PC3, GATA1, GATA6, GFI1, GIMAP5, GSTP1, HAX1,
HIVEP2, HLA-DQB1, HOXD13, HYOU1, IL1A, IL1B, IL1RN, IL2RA, IL7, ITGAM, ITPA, JAGN1, LBR, MAGT1, MAPK8IP3, MBL2, MDM2, MKI67, MYSM1, NFKB1, NQO2, NUP98, PHIP, PIK3CA, PIP4K2B,
POLD1, PTAFR, RAG1, RBSN, RHOG, RNF128, RPS14, SEC61A1, SLC34A1, SLC35A2, SLCO1B3, SMARCD2, SOD2, SRP54, SRP68, SRPRA, STAT2, STAT3, STAT5B, TCIRG1, TEK, TERT, THEMIS, TNF, TNFRSF10A,
TONSL, TP53, TPP2, UGT1A1, UNC119, USB1, VAV1, VMA22, VPS13B, VPS45, WAS, WASHC4, WDR1, WIPF1, WRN, XRCC4

Identifier: DOID:615
Synonyms: leucopenia; leukocytopenia; leukocytopenias; leukopenias
Parent terms: is a leukocyte disease
Child terms with annotated genes: reticular dysgenesis (1); agranulocytosis (94); lymphopenia (38); Drug-Induced Leukopenia (26)
